GO term: presynapse
Species: Drosophila melanogaster
Database: Gene Ontology annotations
Description: The part of a synapse that is part of the presynaptic cell.
Identifier: GO:0098793
Synonyms: presynaptic terminal
Parent terms: is a cellular anatomical structure; part of synapse
Child terms with annotated genes: synaptic vesicle (73); presynaptic membrane (43); terminal bouton (74); axon terminus (84); presynaptic active zone (31); presynaptic endosome (3); presynaptic endocytic zone (3); presynaptic cytosol (6); presynaptic cytoskeleton (9)
Aspect: cellular component
Evidence codes: EXP inferred from experiment; IBA biological aspect of ancestor; IDA direct assay; IEA electronic annotation; IMP mutant phenotype; ISS sequence or structural similarity

Genes annotated directly (23):
- tkv (thickveins): located in, IDA PMID:27838296
- Rab7 (Rab7): located in, EXP PMID:24327558; EXP PMID:32658990; IEA
- RhoGAP100F (Rho GTPase activating protein at 100F): located in, EXP PMID:22864612; IEA
- Rab5 (Rab5): located in, EXP PMID:12743108; IEA
- PGRP-LC (Peptidoglycan recognition protein LC): located in, IDA PMID:26687223
- drk (downstream of receptor kinase): located in, IDA PMID:30610177
- DAAM (Dishevelled Associated Activator of Morphogenesis): located in, IDA PMID:29487108
- Rgk1 (Rad, Gem/Kir family member 1): located in, IDA PMID:28416593
- Strip (Striatin interacting protein): located in, IDA PMID:27545887
- EndoA (Endophilin A): is active in, IBA
- cindr (CIN85 and CD2AP related): is active in, IDA (part of neuromuscular junction) PMID:31412248
- orb2 (orb2): is active in, IDA (part of brain) PMID:23083740; IMP (part of brain) PMID:23083740
- DCAF12 (DDB1 and CUL4 associated factor 12): is active in, IDA PMID:30670470 | located in, IEA
- Rab2 (Rab2): located in, EXP PMID:33822845; IEA
- Elp3 (Elongator complex protein 3): located in, EXP PMID:22153374; IEA
- rogdi (rogdi): located in, ISS; IEA
- Galphas (G protein alpha subunit s): is active in, IDA (part of neuromuscular junction) PMID:15063169
- ReepA (Receptor expression enhancing protein A): located in, IDA PMID:28742022
- S6kII (Ribosomal protein S6 kinase II): located in, IDA PMID:26398944
- Esyt2 (Extended synaptotagmin-like protein 2): located in, IDA PMID:28882990
- hts (hu li tai shao): is active in, IDA PMID:21435557
- ric8a (ric8a): located in, EXP PMID:25074811; IEA
- ringer (ringmaker): located in, EXP PMID:31156389; IEA

Genes annotated directly: located in, IEA (55):
AP-2alpha, Arf1, Arf4, Arf6, Arl1, Arl2, BicD, Blos1, brp, bw, CDase, Chc, Dab, Dop1R1, Exo84, Fmr1, Frq1, gammaSnap1, gammaSnap2, HDAC6, Hsc70-4, lap, Letm1, Mctp, mop,
mth, nej, Nlg1, Nlg2, Nlg3, Nlg4, Nsf2, Sec10, Sec5, Sec6, Sec8, shi, Snap24, Snap29, spin, st, stmA, Synj, Syt4, Sytalpha, Syx16, Syx1A, Thor, tweek, twf,
unc-104, veli, VGAT, Vha13, w

Further genes annotated to more specific terms (163):
Cbp53E, Vap33, Fak, Atg8a, CCKLR-17D1, kirre, Rab3-GEF, Rab9, dlg1, alphaSnap, Exo70, Vmat, cac, DAT, VhaAC45RP, Snx16, SerT, Septin4, S6k, AP-2mu, pum, Syt1, CanB, Csp, fwe,
stj, CG11155, Vha100-1, Efhc1.1, mtg, Nrx-IV, Lapsyn, Eaat1, Lrp4, Syn, Mob4, VGlut, CG2611, Pldn, mir-274, CG42795, CkIIbeta, Syngr, Dop1R2, Liprin-alpha, syd, Dysb, unc-13-4A, wg, CG1418,
lqf, Frq2, Ank2, CarT, Scamp, stnA, stnB, KaiR1D, Syt7, DCTN1-p150, Lamp1, MICAL-like, sky, MFS9, Vps45, PICK1, kek6, Synd, Dap160, wls, Nrx-1, ena, Clc, Eps-15, Catsup,
stau, VAChT, metro, jeb, Rph, Rab27, Alk, Lrrk, Sytbeta, prt, na, Grip, SH3PX1, mnb, Git, mys, Fife, Arl8, par-1, Srpk79D, g, Cbp20, ChAT, spas, Abp1,
CG31211, twit, dl, Fas2, CaMKII, Past1, gukh, Liprin-beta, Bsg, Shaw, spartin, CanA1, Rop, Mical, comt, Gdi, Sec15, Vps35, Sol1, nSyb, LanA, Nmnat, Syb, fusl, Rim,
Rab3, par-6, Snapin, CanB2, side-IV, Syx7, Rab8, CG8176, mfr, nwk, Snap25, Shawl, BORCS5, Syx6, cpx, cup, stac, Ten-a, Rep, cact, Hip14, Magi, Prosap, Rab11, side-VII,
Cbp80, bchs, Hdc, Rab3-GAP, Exn, l(2)gl, unc-13, Burs, Rbp, lovit, Ktl, Cadps, CASK
